Disease: Bardet-Biedl syndrome 9
Species: Danio rerio
Database: Alliance of Genome Resources disease annotations
Description: A Bardet-Biedl syndrome that has material basis in homozygosity or compound heterozygosity for mutations in the PTHB1 gene on chromosome 7p14.
Identifier: DOID:0110131
Synonyms: BBS9; BBS9-related ciliopathy; BBS9-related condition
Parent terms: is a Bardet-Biedl syndrome
Evidence codes: IEA electronic annotation

Associated genes (1):
- bbs9 (Bardet-Biedl syndrome 9): implicated via orthology, IEA based on BBS9 (Hsa)
